Therapeutic Target Database, literature-reported target

Drugs by highest clinical status
Investigative: PMID20483621C5g (inhibitor)

Function: May also participate in functions of the mature nervous system. Probable kinase that may be involved in a calcium-signaling pathway controlling neuronal migration in the developing brain.
EC number: EC 2.7.11.1
Class: Kinase
Synonyms: Serine/threonine-protein kinase DCLK1; KIAA0369; Doublecortin-like and CAM kinase-like 1; Doublecortin domain-containing protein 3A; DCDC3A; DCAMKL1
Gene: DCLK1
Target: Doublecortin-like kinase 1 (DCLK1)
